Organism: Homo sapiens
Source: Harmonizome dataset GO Molecular Function Annotations 2025
Set type: molecular function
Association: gene-molecular function associations from curated gene annotations
Measurement: association by literature curation

Genes (7):
DAB2IP, FBXL2, NLRC3, PIK3AP1, PTPN13, SACK1A, SACK1B

Gene set: phosphatidylinositol 3-kinase regulatory subunit binding
Interacting selectively and non-covalently with a regulatory subunit of phosphatidylinositol 3-kinase. The regulatory subunit associates with the catalytic subunit to regulate both its activity and subcellular location. (Gene Ontology, GO_0036312)
Link: http://amigo.geneontology.org/amigo/term/GO:0036312
